Set: root
Species: Homo sapiens
Database: Harmonizome dataset GeneRIF Biological Term Annotations
Description: The usually underground part of a seed plant body that originates usually from the hypocotyl, functions as an organ of absorption, aeration, and food storage or as a means of anchorage and support, and differs from a stem especially in lacking nodes, buds, and leaves. (Experimental Factor Ontology, EFO_0000989)
Set type: biological term
Association: gene-biological term associations from literature-supported statements describing functions of genes
Measurement: association by literature curation

Genes (77):
TGFBR2, NR3C1, IL1RN, P2RX3, GSK3B, CACNA2D1, GAL, SOX9, KRT74, UGT1A9, SOD2, NPPA, ESR2, MMP9, KRT16, VEGFA, BCL2, TLR9, BPI, HPSE, LRRK2, DSCAM, TRPV3, PDGFB, CCND1,
TRPA1, CYP17A1, TRPM8, UTS2, MYO10, FBN1, TLR3, CASP8, DSG1, DSG2, BAX, KRT14, CXCL10, MPZ, SLC22A5, NOS1, SCN8A, MMP3, IL31RA, TNFRSF11A, MRGPRX2, SOD1, CORT, MAFA, DSG3,
MIR19A, PGF, S1PR3, SPON1, VASP, TH, KRT73, TLR7, CASP3, TRPV1, TTR, PTGIR, TXNRD1, KRT75, SCN9A, SCN10A, FUS, VDR, GLI1, FXN, PDPN, ITGA9, KRT71, PRKCD, IL1B,
ACAD9, CALCA
